# exocytic vesicles present in increased numbers at septum during septum assembly

Organism: Schizosaccharomyces pombe
Source: PomBase single-locus phenotype annotations

A physical cellular phenotype observed in the vegetative growth phase of the life cycle in which cells contain more exocytic vesicles than normal near the division septum while the cell is undergoing septum assembly.

Genes whose perturbation gives this phenotype (4):
- sec3 (exocyst complex subunit Sec3): sec3-913 (amino_acid_mutation, Not assayed or wild type, microscopy) PMID:22891673
- sec8 (exocyst complex subunit Exo4): sec8-1 (partial_amino_acid_deletion, Not assayed or wild type, microscopy) PMID:27082518; sec8-1 (partial_amino_acid_deletion, Not assayed or wild type, cell growth assay) PMID:41171630
- spn2 (septin spn2): spn2delta (deletion, cell growth assay) PMID:41171630
- trs120 (TRAPP complex subunit Trs120): trs120-ts1 (amino_acid_mutation, Not assayed or wild type, microscopy) PMID:27082518; trs120-M1 (nucleotide_mutation, Not assayed or wild type, microscopy) PMID:27082518

Identifier: FYPO:0002088
Synonyms: additional exocytic vesicles present at division septum during septum assembly; exocytic vesicles present in greater numbers at division septum during septum assembly; exocytic vesicles present in increased numbers at division septum during septum assembly during vegetative growth; exocytotic vesicles present in increased numbers at division septum during septum assembly; extra exocytic vesicles at division septum during septum assembly
Parent terms: is a exocytic vesicles present in increased numbers
